Organism: Rattus norvegicus
Source: Rat Genome Database disease ontology annotations
Evidence codes: ISO sequence orthology

Genes annotated directly (1):
- Ift43 (intraflagellar transport 43): ISO from OMIM; ISO from ClinVar PMID:16199547

Disease: cranioectodermal dysplasia 3
A cranioectodermal dysplasia that has material basis in homozygous mutation in the IFT43 gene on chromosome 14q24.
Identifier: DOID:0080805
Synonyms: CED3
Parent terms: is a cranioectodermal dysplasia
